# regulation of ERK1 and ERK2 cascade

Organism: Mus musculus
Source: Gene Ontology annotations
Aspect: biological process
Evidence codes: IBA biological aspect of ancestor; IDA direct assay; IEA electronic annotation; IGI genetic interaction; IMP mutant phenotype; ISO sequence orthology; ISS sequence or structural similarity; TAS traceable author statement

Any process that modulates the frequency, rate or extent of signal transduction mediated by the ERK1 and ERK2 cascade.

Genes annotated directly (19):
- Gstp1 (glutathione S-transferase, pi 1): involved in, IDA PMID:10945608
- Map2k1 (mitogen-activated protein kinase kinase 1): involved in, ISO; IEA
- Fgfr2 (fibroblast growth factor receptor 2): acts upstream of or within, IMP PMID:16989802
- Styx (serine/threonine/tyrosine interaction protein): involved in, ISS; IBA; ISO
- Il1b (interleukin 1 beta): involved in, IBA; IEA; ISO
- Ros1 (Ros1 proto-oncogene, receptor tyrosine kinase): involved in, IDA PMID:11266449
- Ceacam1 (CEA cell adhesion molecule 1): involved in, ISS; ISO
- Zdhhc17 (zinc finger, DHHC domain containing 17): involved in, IMP PMID:26232532
- Frs2 (fibroblast growth factor receptor substrate 2): acts upstream of or within, IMP PMID:23782834
- Syk (spleen tyrosine kinase): involved in, IMP PMID:19797524
- Nf1 (neurofibromin 1): acts upstream of or within, IGI with Hmgcr PMID:16271875; IMP PMID:16271875
- Traf7 (TNF receptor-associated factor 7): involved in, IBA; ISO
- Hmgcr (3-hydroxy-3-methylglutaryl-Coenzyme A reductase): acts upstream of or within, IGI with Nf1 PMID:16271875 | involved in, IEA
- Lyn (Lyn proto-oncogene, Src family tyrosine kinase): involved in, IMP PMID:9252121
- Sack1d (scaffolding CK1 anchoring protein D): involved in, ISS; IBA; IEA; ISO
- Il1a (interleukin 1 alpha): involved in, IBA
- Pramel7 (PRAME like 7): acts upstream of or within, IDA PMID:21425410
- Clcf1 (cardiotrophin-like cytokine factor 1): involved in, TAS PMID:15450249
- Apip (APAF1 interacting protein): involved in, IMP PMID:17086211

Genes annotated directly: involved in, ISO (10):
L1cam, Btla, Tiam1, Nek10, Ceacam2, Crhr2, Ece1, Prmt5, Bmp4, Tnfrsf14

Genes annotated directly: involved in, ISS; IEA; ISO (5):
Epha7, Ephb1, Erbb2, Ptpn6, Ywhaz

Genes annotated directly: involved in, IEA; ISO (6):
Rras, Fn1, Rasgrp1, Pkhd1, Ccn1, Epha2

Shown not to apply (2):
- Tgfbr3 (transforming growth factor, beta receptor III): involved in, IMP PMID:12773577
- Rit2 (Ras-like without CAAX 2): involved in, IMP PMID:11877426

Further genes annotated to more specific terms (286):
Mfhas1, Apela, Ptpn2, Sirt3, Synj2bp, Tlr4, Vrk3, Nlrp12, Adra1a, Mturn, Tnfsf11, Spred3, Nherf1, Fgf23, Spry4, Slc30a10, Fgb, Ptpn11, Gpbar1, Cxcr4, Src, Nps, Ephb2, Nlrp6, Fgg,
Ptpn1, Ezr, Glipr2, Fpr2, Fga, Akap12, Spry3, Hcrtr1, Csf1r, Apoe, Egf, Camk2d, Tlr2, Vegfb, Dusp3, Card9, P2ry6, Dstyk, Serpinf2, Emilin1, C3, Lmo3, Ace2, Dusp15, Ptk2b,
Nrg1, Xbp1, Tnip1, Grk2, Abl2, Sema6a, Egfr, Spry2, Fgf2, Gper1, C1qtnf3, Sirpa, Fgf18, Nod2, Inhba, Dusp6, Dlg1, Fgfr3, Rap1b, Ndrg2, Fgf15, Notch1, Ddr2, Htr2b, Cxcl17,
Dennd2b, Cnksr3, Trpv4, Prkd2, Fbln1, Dusp4, Nrp1, Prkcz, Slamf1, Spred2, Abl1, Ngf, Dnajc27, Gpr183, Hras, Tnfrsf11a, Tgfb1, Ptprr, Tnfaip8l3, Acta2, Smad4, Pde8a, Fpr3, Nampt, Cysltr2,
Mif, C1ql4, Pdgfa, Npsr1, Kdr, Prxl2c, Mapk3, Gstp3, Phb2, Epo, Adipoq, Cav1, Spry1, Bmper, Fermt2, Cd36, Ccl21a, Spred1, Casr, Fgf8, Rap1a, Fgf1, Rara, Ccn2, Ptprc,
Cflar, Thpo, Errfi1, Ednra, Ankrd26, Arrb1, Gnai2, Dab2ip, C5ar1, Epor, Angpt1, Map3k12, Rapgef1, Dynlt1b, Dusp7, Gstp2, Vegfa, Cib1, Psca, Pycard, Ndrg4, F2r, Npnt, Gas6, Nelfe,
Ntsr2, Itgb3, Mt3, Flt4, Ins2, Nox4, Cd4, Csk, Adora2a, Fgf20, Igf1, Drd2, Arrb2, Tff2, Adrb3, Fgf21, Necab2, Dab2, Chrna10, Nrxn1, Alkal2, Ager, Flcn, Cd74, Ccr1,
App, Gcg, Tek, Htr2a, Pdgfd, Adam17, Npy5r, Fbxw7, Pdgfb, Myh9, Fshr, Tpbg, Pin1, Map2k7, Pten, Pin1rt1, Fgfr4, Jun, Hand2, Itgb1bp1, Alkal1, Dcc, Hmgb1, Ackr3, Cd44,
Mc5r, Chrna9, Chrna7, Ccr1l1, Gpr55, Pde8b, Trem2, Il6, Notch2, Ccl19, Ptger4, Lrp1, Calcr, Gpnmb, Ccl3, Tirap, Cxcl12, Nodal, Alox15, Sema7a, Or2at4, Rps6ka6, Mos, Dusp1, Atf3,
Iapp, Garem1, Sstr4, Ccl21b, Ptpn22, Rapgef2, Pdgfrb, Chi3l1, Ramp3, Adcyap1, Scimp, Epha4, Dusp29, Arhgap8, Wnk2, Atp6v0c, Nptn, Bmp2, Nod1, Ranbp9, Lif, Crkl, Rgs14, Tlr9, Braf,
Htr2c, P2ry1, Dmd, Esr1, Ntrk1, Dusp10, Dusp26, Ripk2, Abca7, Pdgfra, Eif3a, Prkca, Cryba1, Btn2a2, Cavin3, Fgfbp3, Fgf10, Shc1, Marco, Klf4, Nqo2, Gcnt2, Oprm1, Fgf4, Miso1,
Tbc1d10c, Npy, Erbb4, F2rl1, Havcr2, Pla2g5, Icam1, Pdgfc, Ffar4, Phb1, Esr2

Identifier: GO:0070372
Synonyms: regulation of ERK1 and ERK2 signaling pathway; regulation of ERK1 and ERK2 signalling pathway; regulation of ERK1/2 cascade
Parent terms: is a regulation of MAPK cascade
Regulates: regulates ERK1 and ERK2 cascade
Child terms with annotated genes: negative regulation of ERK1 and ERK2 cascade (82); positive regulation of ERK1 and ERK2 cascade (222)
